Organism: Rattus norvegicus
Source: Gene Ontology annotations
Aspect: biological process
Evidence codes: IEA electronic annotation; ISO sequence orthology; ISS sequence or structural similarity

Genes annotated directly (1):
- Ccdc134 (coiled-coil domain containing 134): involved in, ISS; IEA; ISO

GO term: positive regulation of MyD88-dependent toll-like receptor signaling pathway
Any process that activates or increases the frequency, rate, or extent of MyD88-dependent toll-like receptor signaling pathway.
Identifier: GO:0034126
Synonyms: positive regulation of MyD88-dependent TLR signaling pathway; positive regulation of MyD88-dependent toll-like receptor signalling pathway
Parent terms: is a positive regulation of toll-like receptor signaling pathway; is a regulation of MyD88-dependent toll-like receptor signaling pathway
Regulates: positively regulates MyD88-dependent toll-like receptor signaling pathway
